# cell-cell adhesion

Organism: Mus musculus
Source: Gene Ontology annotations
Aspect: biological process
Further genes annotated only to more specific terms: 322
Evidence codes: IBA biological aspect of ancestor; IC inferred by curator; IDA direct assay; IEA electronic annotation; IGI genetic interaction; IMP mutant phenotype; ISO sequence orthology; ISS sequence or structural similarity; NAS non-traceable author statement; TAS traceable author statement

The attachment of one cell to another cell via adhesion molecules.

Genes annotated directly (100):
- Adam8 (a disintegrin and metallopeptidase domain 8): acts upstream of or within, IDA PMID:12372841
- Adgrl3 (adhesion G protein-coupled receptor L3): involved in, IMP PMID:22405201; IMP PMID:25728924; IBA; IEA; 1 more
- Adgrv1 (adhesion G protein-coupled receptor V1): involved in, NAS PMID:11606593
- Anxa9 (annexin A9): involved in, ISS; IEA; ISO
- Astn1 (astrotactin 1): acts upstream of or within, IMP PMID:11861479
- Bcl2 (B cell leukemia/lymphoma 2): acts upstream of or within, IMP PMID:15292044
- Boc (BOC cell adhesion associated, oncogene regulated): involved in, TAS PMID:15520228; IBA
- Ccn1 (cellular communication network factor 1): acts upstream of or within, IDA PMID:9441684
- Cd2ap (CD2-associated protein): involved in, ISO; IEA
- Cd93 (CD93 antigen): involved in, IBA; IEA; ISO; ISS PMID:11994479
- Cdc42 (cell division cycle 42): involved in, TAS PMID:10954424
- Cdh1 (cadherin 1): acts upstream of or within, IMP PMID:15148305; IMP PMID:16368433 | involved in, IEA; ISO
- Cdh2 (cadherin 2): involved in, IDA PMID:9655503; IEA; ISO
- Cdh24 (cadherin-like 24): acts upstream of or within, ISO | involved in, IEA; ISO
- Cdh3 (cadherin 3): acts upstream of or within, IMP PMID:15148305 | involved in, IEA
- Cdh5 (cadherin 5): acts upstream of or within, IC PMID:10508865; IMP PMID:21884682 | involved in, IEA; ISO
- Cdon (cell adhesion associated, oncogene regulated): involved in, TAS PMID:15520228; IBA
- Cldn2 (claudin 2): involved in, IMP PMID:32149733
- Cldn5 (claudin 5): acts upstream of or within, IC PMID:10508865
- Clec7a (C-type lectin domain family 7, member a): acts upstream of or within, IDA PMID:14698225
- Col13a1 (collagen, type XIII, alpha 1): involved in, ISS
- Crisp2 (cysteine-rich secretory protein 2): involved in, ISO; IEA
- Ctnna2 (catenin alpha 2): involved in, ISS; IBA
- Ctnna3 (catenin alpha 3): involved in, IDA PMID:11590244; IBA; IEA; ISO
- Ctnnb1 (catenin beta 1): acts upstream of or within, IMP PMID:16102745 | involved in, IBA; ISO
- Ctnnd1 (catenin delta 1): acts upstream of or within, IMP PMID:16399075 | involved in, IEA; IBA
- Cxadr (coxsackie virus and adenovirus receptor): involved in, IMP PMID:10814828
- Cxcl12 (C-X-C motif chemokine ligand 12): acts upstream of or within, IDA PMID:20847314
- Cyfip2 (cytoplasmic FMR1 interacting protein 2): involved in, ISS; IEA; ISO
- Dchs1 (dachsous cadherin related 1): acts upstream of or within, IMP (occurs in mitral valve leaflet) PMID:26258302 | involved in, IMP (part of mitral valve morphogenesis; part of pattern specification process; part of anatomical structure morphogenesis; part of cell migration; occurs in mitral valve leaflet) PMID:26258302; IBA
- Dchs2 (dachsous cadherin related 2): involved in, IBA; IEA
- Dsg1a (desmoglein 1 alpha): involved in, IMP PMID:30660666; IBA; IEA
- Dsg1b (desmoglein 1 beta): involved in, IMP PMID:30660666; IBA; IEA
- Dsg1c (desmoglein 1 gamma): involved in, IMP PMID:30660666; IBA; IEA
- Dsg2 (desmoglein 2): involved in, IMP PMID:19635863; IDA PMID:36268721; IBA; IEA
- Dsg3 (desmoglein 3): involved in, IMP PMID:9166409; IMP PMID:9701552; IBA; IEA
- Dsg4 (desmoglein 4): acts upstream of or within, IMP PMID:12705872 | involved in, IBA; IEA
- Dsp (desmoplakin): acts upstream of or within, IMP PMID:11781569; IMP PMID:9864371 | involved in, IMP PMID:27097650; ISS; IBA; IEA; 1 more
- Efr3a (EFR3 homolog A): acts upstream of or within, ISO
- Emcn (endomucin): involved in, ISS; IEA
- Epcam (epithelial cell adhesion molecule): involved in, IBA; ISO
- Esam (endothelial cell-specific adhesion molecule): acts upstream of or within, IDA PMID:11279107 | involved in, IEA; ISO
- Fat1 (FAT atypical cadherin 1): acts upstream of or within, IMP PMID:15148305
- Flrt3 (fibronectin leucine rich transmembrane protein 3): involved in, IMP PMID:22405201; IEA; ISO
- Fndc3a (fibronectin type III domain containing 3A): acts upstream of or within, IMP PMID:16904100
- Foxf1 (forkhead box F1): acts upstream of or within, IMP PMID:11124112
- Icos (inducible T cell co-stimulator): involved in, IBA; ISO
- Igsf5 (immunoglobulin superfamily, member 5): acts upstream of or within, IDA PMID:12773569 | involved in, IBA
- Itga4 (integrin alpha 4): involved in, TAS PMID:20299672; IBA
- Itga5 (integrin alpha 5 (fibronectin receptor alpha)): involved in, IBA; IEA
- Itga6 (integrin alpha 6): involved in, IBA; ISO
- Itgal (integrin alpha L): involved in, IGI with Itgb2 (occurs in T cell) PMID:12652296; IBA; ISO; IEA
- Itgam (integrin alpha M): acts upstream of or within, IGI with Jam2 PMID:16093349; IGI with Jam3 PMID:16093349; IGI with Itgb2 PMID:16093349 | involved in, IBA
- Itgb2 (integrin beta 2): acts upstream of or within, IGI with Jam2 PMID:16093349; IGI with Jam3 PMID:16093349; IGI with Itgam PMID:16093349 | involved in, IGI with Itgal (occurs in T cell) PMID:12652296; ISO; IEA
- Jam2 (junction adhesion molecule 2): involved in, IMP PMID:24357068; ISO
- Jam3 (junction adhesion molecule 3): involved in, IMP PMID:24357068; IBA; IEA; ISO
- Jup (junction plakoglobin): acts upstream of or within, IMP PMID:8954745 | involved in, IBA; IEA; ISO
- Kirrel1 (kirre like nephrin family adhesion molecule 1): acts upstream of or within, IDA PMID:21306299; IGI with Nphs1 PMID:21306299; IGI with Kirrel2 PMID:21306299 | involved in, IBA
- Kirrel2 (kirre like nephrin family adhesion molecule 2): acts upstream of or within, IGI with Nphs1 PMID:21306299; IGI with Kirrel1 PMID:21306299 | involved in, IBA
- Lama3 (laminin, alpha 3): involved in, ISO; IEA
- Lims1 (LIM and senescent cell antigen-like domains 1): acts upstream of or within, IMP PMID:15976450 | involved in, IBA; IEA
- Lims2 (LIM and senescent cell antigen like domains 2): acts upstream of or within, IGI with Lims1 PMID:19652092 | involved in, IBA; IEA
- Lrp5 (low density lipoprotein receptor-related protein 5): acts upstream of or within, IMP PMID:22272305
- Mag (myelin-associated glycoprotein): involved in, ISS; ISO; IEA
- Mmp24 (matrix metallopeptidase 24): involved in, IMP PMID:19805319
- Mpz (myelin protein zero): involved in, ISS; IBA; ISO
- Mpzl2 (myelin protein zero-like 2): acts upstream of or within, IDA PMID:9585423 | involved in, IBA
- Myh9 (myosin, heavy polypeptide 9, non-muscle): acts upstream of or within, IMP PMID:15292239 | involved in, ISO; IEA
- Nectin1 (nectin cell adhesion molecule 1): acts upstream of or within, IMP PMID:18703497
- Nectin3 (nectin cell adhesion molecule 3): acts upstream of or within, IDA PMID:12740392; IDA PMID:12759359
- Nectin4 (nectin cell adhesion molecule 4): acts upstream of or within, ISO PMID:11544254
- Negr1 (neuronal growth regulator 1): acts upstream of or within, IDA PMID:22844493
- Nrcam (neuronal cell adhesion molecule): involved in, IDA PMID:12182881
- Ntn1 (netrin 1): acts upstream of or within, IGI with Slit2 PMID:16439476
- Pard3 (par-3 family cell polarity regulator): acts upstream of or within, IC PMID:12515806
- Pdpn (podoplanin): acts upstream of or within, IMP PMID:16869965
- Pecam1 (platelet/endothelial cell adhesion molecule 1): involved in, IBA; IEA; ISO
- Pkd1 (polycystin 1, transient receptor potential channel interacting): acts upstream of or within, IMP PMID:10677526 | involved in, IEA
- Pkp2 (plakophilin 2): acts upstream of or within, IMP PMID:15479741 | involved in, IEA; IBA
- Plpp3 (phospholipid phosphatase 3): acts upstream of or within, IDA PMID:16099422 | involved in, IBA
- Pnn (pinin): acts upstream of or within, ISO
- Prickle1 (prickle planar cell polarity protein 1): involved in, IMP PMID:33144400
- Psen1 (presenilin 1): acts upstream of or within, ISO PMID:11953314
- Pvr (poliovirus receptor): acts upstream of or within, IDA PMID:12740392
- Rapgef1 (Rap guanine nucleotide exchange factor (GEF) 1): acts upstream of or within, IMP PMID:12466202
- Selp (selectin, platelet): involved in, ISS; ISO; IEA
- Shc1 (src homology 2 domain-containing transforming protein C1): acts upstream of or within, IMP PMID:10809671
- Slit2 (slit guidance ligand 2): acts upstream of or within, IGI with Ntn1 PMID:16439476; IMP PMID:16439476
- Sox9 (SRY (sex determining region Y)-box 9): acts upstream of or within, IMP PMID:24191021
- Srf (serum response factor): acts upstream of or within, IMP (occurs in endothelial cell; occurs in embryo) PMID:21401944
- Tcam1 (testicular cell adhesion molecule 1): acts upstream of or within, ISO PMID:11195349 | involved in, IEA
- Tek (TEK receptor tyrosine kinase): acts upstream of or within, IMP PMID:9683559
- Tenm2 (teneurin transmembrane protein 2): involved in, ISS
- Thy1 (thymus cell antigen 1, theta): involved in, ISS; ISO
- Tmigd1 (transmembrane and immunoglobulin domain containing 1): involved in, IDA PMID:26342724
- Tnxb (tenascin XB): acts upstream of or within, IMP PMID:12419962
- Ttyh1 (tweety family member 1): acts upstream of or within, IDA PMID:17116230
- Vezt (vezatin, adherens junctions transmembrane protein): acts upstream of or within, IMP PMID:16199027 | involved in, IEA; IBA
- Vmp1 (vacuole membrane protein 1): involved in, ISS; IEA; ISO
- Vnn1 (vanin 1): involved in, IDA PMID:8934567

Genes annotated directly: involved in, IBA (53):
Cdh23 Cdsn Cntn1 Cntn2 Ctnna1 Dcc Dlg2 Dlg3 Dlg4 Dsc1 Dsc2 Igdcc3 Igdcc4 Igsf11 Igsf9 Itga1 Itga10 Itga11 Itga2 Itga2b Itga3 Itga7 Itga8 Itga9 Itgad
Itgae Itgav Itgax Itgb1 Itgb4 Itgb5 Itgb6 Itgb7 Itgb8 Itgbl1 Kirrel3 Lpp Lrrc7 Neo1 Nfasc Nphs1 Pcdh8 Perp Robo4 Tacstd2 Tjp1 Tjp2 Tjp3 Tln1 Tln2
Tmem47 Vinac1 Vsig10l2

Genes annotated directly: involved in, IEA (36):
Bmp7 Cadm3 Cbll1 Cd200l2 Cdh10 Cdh11 Cdh12 Cdh13 Cdh15 Cdh17 Cdh18 Cdh19 Cdh20 Cdh22 Cdh26 Cdh4 Cdh6 Cdh7 Cdh8 Cdh9 Cdhr1 Cdhr18 Cdhr2 Cdhr4 Clstn3
Cttn Fat2 Fat3 Icam2 Icam4 Icam5 Ninj2 Plekha7 Ppp1ca Sirpa Vcam1

Genes annotated directly: involved in, ISO (24):
Aqp4, Cd177, Cd2, Cd200, Cd36, Ceacam1, Ceacam2, Csta1, Csta2, Csta3, Cstdc4, Cstdc5, Cstdc6, Cx3cl1, Cx3cr1, Lrp6, Lypd10, Lypd11, Siglech, Stfa1, Stfa2, Stfa2l1, Stfa3, Unc5d

Genes annotated directly: involved in, IEA; IBA (7):
- Pkp1 (plakophilin 1)
- Pkp4 (plakophilin 4)
- Pkp3 (plakophilin 3)
- Cdhr5 (cadherin-related family member 5)
- Ctnnd2 (catenin delta 2)
- Cdh16 (cadherin 16)
- Arvcf (armadillo repeat gene deleted in velocardiofacial syndrome)

Genes annotated directly: involved in, ISS; IBA; IEA; ISO (6):
Cd34, Dlg1, Dsc3, Fblim1, Scrib, Srpx2

Genes annotated directly: involved in, IEA; ISO (7):
- Egfr (epidermal growth factor receptor)
- Fgfrl1 (fibroblast growth factor receptor-like 1)
- Crnn (cornulin)
- Lgals2 (lectin, galactose-binding, soluble 2)
- Icam1 (intercellular adhesion molecule 1)
- F11r (F11 receptor)
- Lgals1 (lectin, galactose binding, soluble 1)

Shown not to apply (1):
- Cd53 (CD53 antigen): involved in, IDA PMID:22847234

Identifier: GO:0098609
Parent terms: is a cell adhesion
Child terms with annotated genes: endocardial cushion fusion (5); homophilic cell-cell adhesion (172); heterophilic cell-cell adhesion (52); neuron cell-cell adhesion (13); leukocyte cell-cell adhesion (70); calcium-independent cell-cell adhesion (23); calcium-dependent cell-cell adhesion (37); neuronal-glial interaction involved in cerebral cortex radial glia guided migration (2); cell-cell adhesion involved in neuronal-glial interactions involved in cerebral cortex radial glia guided migration (1); neuronal-glial interaction involved in hindbrain glial-mediated radial cell migration (1); cell-cell adhesion mediated by integrin (21); homotypic cell-cell adhesion (56); heterotypic cell-cell adhesion (41); cell-cell adhesion mediated by cadherin (42); chorio-allantoic fusion (10); cell-cell adhesion involved in gastrulation (1); cell-cell adhesion involved in synapse maturation (2); epithelial cell-cell adhesion (27); regulation of actin cytoskeleton organization by cell-cell adhesion (1); synaptic membrane adhesion (41)
